kynureninase activity
Homo sapiens, Gene Ontology annotations

Catalysis of the reaction: L-kynurenine + H2O = anthranilate + L-alanine + H+. Also acts on 3'-hydroxykynurenine and some other (3-arylcarbonyl)- alanines.

Identifier: GO:0030429
Parent terms: is a hydrolase activity, acting on carbon-carbon bonds, in ketonic substances
Aspect: molecular function
Evidence codes: EXP inferred from experiment; IBA biological aspect of ancestor; IDA direct assay; IEA electronic annotation; IMP mutant phenotype

Genes annotated directly (1):
- KYNU (kynureninase): enables, IDA PMID:11985583; EXP PMID:17300176; IMP PMID:17334708; IDA PMID:28792876; 4 more
